Organism: Homo sapiens
Source: miEAA, NPInter mature

microRNAs (10):
- hsa-miR-146a-3p
- hsa-miR-146b-3p
- hsa-miR-22-3p
- hsa-miR-3170
- hsa-miR-331-3p
- hsa-miR-4303
- hsa-miR-452-3p
- hsa-miR-548g-3p
- hsa-miR-622
- hsa-miR-764

microRNA set: FAM174B
